Gene list: Abnormal Mating Frequency MP:0001377
Species: Mus musculus
Database: Enrichr library MGI Mammalian Phenotype Level 4 2024
Set type: genes associated with a phenotype
Resource: http://www.informatics.jax.org/

Genes (12):
- Adcyap1 (adenylate cyclase activating polypeptide 1)
- Aff4 (AF4/FMR2 family, member 4)
- Arid5b (AT-rich interaction domain 5B)
- Braf (B-Raf proto-oncogene, serine/threonine kinase)
- Csf1 (colony stimulating factor 1 (macrophage))
- Cyp19a1 (cytochrome P450, family 19, subfamily a, polypeptide 1)
- Ddo (D-aspartate oxidase)
- Irs2 (insulin receptor substrate 2)
- Nos1 (nitric oxide synthase 1, neuronal)
- Sptbn4 (spectrin beta, non-erythrocytic 4)
- Tle5 (TLE family member 5, transcriptional modulator)
- Ube2q1 (ubiquitin-conjugating enzyme E2Q family member 1)
